# M15.125

Organism: Homo sapiens
Source: BloodGen3 blood transcription modules
Method: co-expression across 16 blood transcriptome conditions

Genes (15):
FGA, HDGF2, HUWE1, ITGA3, LSM12, NT5DC3, PAX7, PEDS1-UBE2V1, PSMD5, RWDD2B, SCN3A, SIPA1L3, SULT2B1, TEX261, TEX30

Module aggregate: A12
